ZNF592 (zinc finger protein 592)
Homo sapiens, ChEA3 tissue library, colon

Content: genes co-expressed with the factor in samples of this tissue

Co-expressed genes (300):
CREBBP, MSL1, MYO9B, ARID1A, SETD1B, ELF4, MADD, KDM2A, KMT2B, MAML1, ARHGEF11, SRRM2, N4BP1, RXRA, TTC31, DENND4B, MAU2, PHF2, BRD4, DCAF5, ATXN7L3, ANKRD13A, CTDSP2, PBX2, WDR37,
PI4KA, RNPEPL1, RAPGEF1, TET3, TATDN2, ADD1, PRR12, BICRAL, IQSEC1, EZH1, WASF2, VPS26B, CRTC1, MLLT6, NADK, WDTC1, UBE3B, MBD6, CSK, XPO6, KLF13, ARHGEF2, ZNF276, RNF31, AP5B1,
KMT2D, RXRB, SMG7, POGZ, FAM53B, RP11-2C24.9, IL6R, PPTC7, UBE2R2, SIDT2, INPPL1, MBOAT7, WDR26, YY1AP1, SNX1, MAN2A2, RFX1, CAMTA2, FBRS, ZFAND3, UBXN6, DGKD, CIC, TYK2, FLII,
PRKCD, PACS1, BRD1, PRKACA, EEIG1, MARCHF8, EP400, RAF1, ZDHHC7, ZNF862, VAMP2, EP300, AKAP17A, GAB2, SLC35E2B, TBC1D10B, MOB3A, RARA, SEPTIN9, NCOA6, CLK2, ANKHD1-EIF4EBP3, LARP4B, POLG, AGO4,
TRIM25, PREX1, TESK1, SSH2, GBF1, REXO1, RP11-206L10.2, OTUD5, H3P6, SEC16A, FAM193A, PSD4, HLA-A, UBN1, SUN2, SLC9A8, VSIR, CDC42SE1, SEC31B, FLOT2, PHF1, MAP2K7, RNF44, STIM1, SEMA4D,
STRN4, GNB1, RGL2, KIF21B, PPP6R2, KDM4B, UPF1, MAP3K11, TADA2B, GSK3A, CRTC3, PTPRJ, CBFA2T3, ZXDC, CNOT3, RNF10, MRTFA, STK10, PITPNM2, SRCAP, CC2D1B, SPEN, ZMIZ1, ZNF384, HECA,
ATXN1L, AGER, PRKCB, RBM4, ATP13A1, TEP1, MED12, PHF8, JARID2, UBP1, ZNF609, TBC1D9, USP19, SF1, TNK2, TMEM94, IKZF1, NCOR2, PRR14, TBL1X, BAG6, DGKZ, MBP, PPM1M, EXOC7,
BAZ2A, MGRN1, DOCK2, PPP6R1, PLCB2, MXD4, ULK1, IGF2R, VPS39, AMPD2, PTK2B, NUP214, BTN3A1, FLOT1, RIN3, ZBTB18, ANKRD52, PGS1, ARHGEF1, USF2, PRRC2B, TUBGCP6, AKNA, BICRA, MARF1,
CCDC88C, AP2A2, HLA-E, DOCK8, DENND3, MEGF9, EHBP1L1, PHC2, PITPNM1, ATG16L2, ZNF516, DCAF8, AP3D1, CBL, STAT5B, CRTC2, HIPK1, NCOA1, ZSWIM8, BTK, TMEM259, CHD3, ZCCHC2, LRCH4, ATXN2L,
FBRSL1, KAT2B, PRKD2, P2RY8, PLXNC1, VAV1, MICAL1, BMF, DNAH1, RASAL3, ZDHHC18, ZNF318, EVI2B, LASP1, HLA-C, GMEB2, USP21, SNN, ZNF467, FMNL1, RP11-311P8.2, SH2B3, MZF1, COTL1, DENND5A,
LDB1, RETREG2, LCP1, PLEKHM2, ARHGAP17, ITSN2, TAB2, KANSL1, SETD2, ABCA7, FAM193B, DBNL, PLEKHO2, PRMT2IP, CERKL, EML3, ZMIZ2, TPCN1, SLC25A28, CDKN1B, DGKA, SLC44A2, SETD5, AGPAT3, ALOX12,
ATXN7, GTPBP2, ARHGAP45, NME8, TINF2, MAP3K3, HCLS1, PSAP, BTN3A3, BTBD2, LYN, PLCL2, PGAP6, FOXO4, PYGO2, ZNF740, NOTCH2, ARHGEF6, PAFAH1B1, LENG8, ADAM8, NCF1B, SIN3B, TBC1D9B, ITGAL
